Factor: ETV1 (ETS variant transcription factor 1) (part 1 of 5)
Species: Homo sapiens
Database: GTRD 20.06
Method: at least one ChIP-seq meta-cluster of the factor in the promoter, -1000 to +100 bp from the transcription start site

Bound genes (12967):
PLSCR4, CUL1, DANCR, PPP2R1A, METTL23, ANKHD1-EIF4EBP3, BAHD1, CTDSPL, PHACTR4, AC100835.1, AL592295.4, CDC50A, IFI27L1, SCG3, PRICKLE3, S100Z, ZBTB35, ENSG00000245322, ENSG00000279322, GFOD2, NUP155, NAPA, RNF24, SCYL3, STT3A,
RTN2, ENSG00000258955, ATF5, FCHSD2, ENSG00000280155, HSPBP1, POLL, AMN1-AS1, SNHG3, MIR3181, EMC8, AC243965.2, FASTKD4, TPD52, AC093512.1, ENSG00000235513, GRK6, SNORD101, UBE2E2, PWWP2A, AIMP1, BABAM2, POMT1, PATJ, ENSG00000215440,
CAPNS1, ARL15, TXNL4A, ZNF225-AS1, ANKS3, HCLS1, FCSK, ENSG00000279581, CCDC78, RNU2-17P, GJB2, STOML1, LIMS1-AS1, CNOT11, AC099541.1, GPN2, IL21R, ZNF235, TCEANC2, DBF4B, RNU6-293P, ZNF425, CHEK2, GPBAR1, ZNF641,
ENSG00000259788, TSTD1, DUSP12, SLC43A3, LY6G5C, MTPAP, MED11, IZUMO1, VPS26B, PUS10, ARL14, GRAMD1A, DDA1, LINC02434, ZMYM5, PHF1, NKX2-1, ENSG00000259265, MRPL9, LHFPL6, RBM3, ABITRAM, FZD4-DT, ENSG00000230140, GCNT2P1,
NKD1, TEX22, SLC35A2, CMTM7, LITATS1, ENSG00000268510, TMEM120A, ABCB9, ENSG00000280671, ZNF555, OVOL1-AS1, MBNL3, LINC02583, ATP6V1A, SSC5D, TUBB3, PTPRS, RBFOX2, AC001226.1, COA5, AL139412.1, EPM2AIP1, TFAM, DPP10-AS1, ENSG00000279491,
CORO7, TOP3A, PPM1D, USF3, SLC26A6, EPOR, HPN, RAB3B, ERP27, ENSG00000260338, RPL23AP7, ENSG00000248101, AL162713.1, L3MBTL1, MIER1, ENSG00000224322, MMP8, KCNK6, SNHG17, MAPK1, USE1, TRIM16L, BIN3, HEATR5B, AC009133.2,
SCAMP1, SIGIRR, BRINP2, ANKRD33BP1, LINC01664, MAEL, MAPKAP1, ATG13, ENSG00000272617, FRAT1, ENSG00000241990, CLDN4, DPY19L1, BIRC3, KPNB1, ENSG00000279602, TIMM44, ABTB1, IQSEC1, ZNF155, ZNF271P, ZSCAN32, JPT2, ZNF561, KLHDC3,
PLEKHM2, ZNF700, KIF23, SHB, AGRN, ENSG00000270024, ENSG00000259003, ZBED8L, FGFRL1, PRTG, MIF4GD-DT, ENSG00000246560, LETM1, CD3D, STK36, PABPC5, NTAN1, TOPBP1, VARS1, LIMK1, TNFRSF10B, PAN2, ENSG00000151327, SLC39A13, CCDC66,
LONP1, SMAD5, CCDC24, CCNT1, TMEM39A, EIF6, S100A11, MYO6, ENSG00000280893, ZBTB40, ZNF136, RAB31, DDX11, SLC35D4, ENSG00000255909, XPO1, NOL11, HCG20, AP1B1, TSPAN6, ELMOD3, SSH3, DHRS3, ENSG00000231154, TPD52L2,
LINC02817, SERTAD1, TAS1R1, DCTN2, ENSG00000255267, AL512506.1, SLF2, TMED9, ERCC6L2-AS1, ENSG00000279161, NDUFAF7, AL353622.2, KDM3B, ENSG00000279601, ENSG00000248461, HECW2-AS1, ODAPH, BTNL12P, A2M, ZNF286A, HINT1, SLC9A8, MYRIP, TRIM46, RXYLT1,
CBX2, ZNF622, PFDN6, GRAMD1C, HDDC2, HS1BP3, NLGN2, PCBD1, ENSG00000233643, ENSG00000272086, RAB5C, PSMB10, CAPRIN1, NREP, ENSG00000281641, TRIM24, LOC105372295, SENP2, SORBS2, PSMG2, SSTR5, ENSG00000256073, LOC124905170, SPATA2L, GPR137B,
HMGN5, FCHO1, NORAD, AC079336.1, SLC25A14, CARMIL2, MEAK7, ENSG00000282836, ENSG00000258048, TMPOP2, FAM174B, ZNF549, DGKD, LIPE, CENATAC, MIR190B, AC068672.1, ZNF816-ZNF321P, RMP24, HCG9, INSIG2, AL117332.1, UBA5, ENSG00000231188, AC017100.1,
QTMAN, AP4E1, NOP9, BLTP2, MRPS26, USB1, ENSG00000253455, ADGRB3, ITGB4, PALLD, PRKCQ-AS1, TRBV30, ENSG00000233236, ZNF321P, FBP2P1, ENSG00000277427, AADAT, AC005625.1, ENSG00000279613, ENSG00000237775, OSR2, ENSG00000266904, ZSWIM9, RIPOR1, CREB5,
ACOX3, POLR2M, ENSG00000266865, TTC21B, FFAR4, ABCC5-AS1, RTL8C, STRADB, CACNB3, ZNF570, DDX60L, PRKAR2A, ZNF823, DMAC2L, FTSJ1, EML2-AS1, ZCCHC18, PIWIL2, SLC25A4, ITPKC, HES1, ENSG00000268744, ZNF704, CEACAMP7, MYL11,
CPOX, ENSG00000225442, TUG1, TCP11, MLLT6, ENSG00000197099, ENSG00000263020, PIK3CA-DT, RNU6-92P, CCNI, LRRC2-AS1, FXYD5, LINC02742, LRRN4CL, DNAJA1, ZCCHC7, DPY19L2, MIR933, ARCN1, MIR4520-2, AC025370.1, GNAI3, NEDD8, PEAK3, RFPL2,
WDR24, PRORP, DNAJB12, AC245052.1, ZNF415, VPS13B-DT, AC009118.2, MDFI, AQR, ZNF576, RFESD, TOMM6, AC003092.1, MIR4767, TIPIN, LZTR1, ADGRG6, AFF4, DOCK5, ENSG00000272869, LINC01775, PRELID3B, STEAP1, AC009133.4, SH3BP4,
SNORD24, SIX5, TTC14-DT, MDH1, MIR320A, AC084211.1, PRR5, NCAPG, ENSG00000267140, AC074032.1, DFFB, CLDN14-AS1, ZNRF1, SNX1, NDUFA2, ERP44, MAP4K5, EGR4, CYSRT1, AL161640.1, CTDSP1, ENSG00000227671, MINCR, AP003068.3, ZNF417,
HTATSF1, ENSG00000226856, AC013394.1, UTP6, SYNE1, CTNNBL1, MXD1, CEP76, LINC01607, DGKI, AC090115.1, PAQR5-DT, MIR9-3HG, DNAH6, ATF7IP2, SLC25A35, ENSG00000258989, SLC66A3, ENSG00000277324, RAB3GAP2, GORASP1, TLCD1, NGLY1, C1orf159, AC091212.1,
MTUS1, DSE, LIN9, LINC02055, AC138207.4, STAM2, CEP19, INTS11, AF131216.4, AC064836.3, VAMP1, PRKCH-AS2, BNIP1, SNX30-DT, DLG1, DGKA, RNH1, ZNF813, ZNF544, SEC14L2, EXOC1, FTL, DNAJB1, EEPD1, PLEKHD1,
IGBP1, TMSB15B, COX6CP7, NUP93-DT, EEF1D, LINC00939, ENSG00000253582, EXO1, SPATA33, LRRC51, STIMATE-MUSTN1, FBXO32, HOXC5, ITGA5, CLIC1, SMIM30, RN7SL800P, PSMB4, CHILL1, ENSG00000169084, CD9, ENSG00000271395, WBP4, CDCA2, DNAJC10,
COL6A2, ZXDC, MIR3180-4, ENSG00000268750, ACAP2, RNF115, ACTR3C, ENSG00000259348, CD226, SERPINA1, SEC1P, TLE1-DT, CYB5B, GLB1L, ASAH2B, SLC61A1, RBPMS2, CCR7, ARHGAP18, SRP19, AC243585.2, SAXO6, ANKRD20A11P, ENSG00000253720, EVI2B,
C1RL-AS1, PCSK4, UGGT2, MROCKI, COX5A, SMIM10L1, SNHG12, SORL1, CLEC3B, IRX3, C2orf68, ENSG00000230185, MKX, FPGT, CDC23, P2RY6, AC092120.1, HOXA5, LINC02343, MAFF, ENSG00000267174, ECHDC1, ZNF681, ZNF304, IDH3B,
KRTCAP2, COX6B2, SRFBP1, OGFOD3, GVQW3, H3C1, ENSG00000235072, PABPC1, RIBC1, DIP2A, MAPRE2, RASA2, TMEM14B-DT, POLR3GL, SINHCAF, CITED4, GCC2, TXNRD2, HHATL, LEMD1, ARFRP1, UBA7, ENSG00000253981, PPP2CB, LOC105376713,
AP1G1, AC027682.4, RPL17-C18orf32, DSTYK, RPS12, LRFN3, ACADS, TAF8, ZNF557, ARL6IP6, LUC7L2, ARAP2, BAX, CCDC47, DANT2, NIBAN2, ADCY9, EHMT2, NUDC, FAM222A, MARCHF7, ENSG00000249740, FKRP, TMEM184A, CHIT1,
OXSM, ASL, PIANP, MED29, MARVELD1, CHCHD3, ZHX3, IGFLR1, PAIP1, ENSG00000282995, C2CD3, MCM5, BBS12, HGS, WDR43, TMX1, UBE2B, MIR5089, ZNF692, MIER3, PLA2G12A, DDX41, NUDT15, HSPA9, PRPF40B,
AC007250.1, FLOT2, STK4-DT, INO80, LARP1, NMNAT2, LCMT2, ENSG00000272057, THAP10, CD37, RPL23AP82, TASOR2, MIR4479, ATP5F1B, SETDB1, GARNL3, SSR2, SLC51B, SMCR8, AC016027.1, AL355001.2, PAX6, ARPC2, DDIT4, TOMM34,
NRP1, PATL1-DT, FNTA, AC068389.2, KGD4, TPGS2, CCNA1, TMEM223, PRR11, ENSG00000245910, NUTF2, TSPAN9, PANK1, ZNF285, GAA, ENSG00000231703, POLN, URAHP, AL049780.2, SERPINB1, CLPP, ANXA2R-AS1, CDC14A, DUS1L, RCC2,
SNORD46, ENSG00000251569, SH2B3, PMPCA, SAV1, NKAPP1, DHX15, BAIAP2, TMEM131, ETV6, SMPD4BP, NEK11, CAPZB, ZNF407, SART3, MYG1, TRMU, MINDY2-DT, GLYCTK, ENSG00000111780, AC084871.1, AC131254.2, MFSD11, ENSG00000274922, ENSG00000279886,
POFUT3, PLGRKT, TMC1, MAP9, CENPS-CORT, LAMTOR5, GLRX, ENSG00000273272, PALS2, ARFGEF1, LINC01366, HDAC4, MAGI2, MCAM, RAD18, FBXW10B, ENSG00000260657, SNRPC, MRPS18C, CAMTA2, ENSG00000230258, DLL1, ASB8, ZNF346, SLFN12L,
USP36, PRPF4, GBP3, TMED7, ENSG00000257800, ATP5F1E, RSBN1, ZNF229, CREB3, MYADM, ATL1, PLA2G4C, ENSG00000203497, GNA15-DT, CCDC91, MORC2, HAUS1, STK32C, ALG13, EIF3D, RNU6ATAC32P, MILR1, TIMP1, DNAJA2, AC002511.1,
ZNF202, AL513211.1, SYT9-AS1, SOS2, FREM1, ITGA6, ANKRD20A3P, PKIA, TXNDC9, BLZF1, ENSG00000256594, NUP98, ELP6, C1QBP, SOX6, SRCAP-AS1, ENSG00000269646, ZBTB26, LINC01600, SPAG1, APH1A, C2orf72, DEK, ENSG00000235685, FAM228B,
GSTO1, MRPL34, CSRNP2, LRIG3, YY1, WNT5A, UBE2V1P10, HOXA4, CDR2, RYK, GALNT7, FAM86HP, PRELID2, GPR161, SMARCC2, ZNF2, PPP1R12C, APOM, STT3A-AS1, CCDC190, TYMP, NCOA1, CACNB1, ENSG00000264845, RNA5SP481,
SAE1, OXR1, SNX8, CLVS1, AFTPH, KBTBD3, NBN, SWSAP1, PDZD8, ENSG00000205464, BICDL2, STK32B, AP3M1, SS18L2, LOC730668, NOL7, PSMD12, AP003419.3, DENND4C, ZNF441, NDUFS1, MIR22HG, FAM174A-DT, PHF5A, AC124276.1,
ZFP30, ECPAS, RNF207, TRMT2A, ENSG00000270604, PDCD11, PHF20L1, HJV, TRBV13, TTC28, CST7, FAM86C1P, CNNM2, AC090844.2, NKIRAS2, DEPP1, ENO3, CXXC5, SLC4A7, RFC3, CLDN12, PRKCQ, HEY2-AS1, UQCRH, YIPF2,
PIGM, PI4KA, SURF4, LOC102723701, ESYT2, PARG, UBL7-DT, ENSG00000255145, PURB, GLI4, FBXL8, CHSY1, IMMT, PLEKHH3, DIS3L2, ETF1, AC093152.1, C1orf210, SLC38A7, COQ9, AL122008.1, CBR4, PRKD2, SLC39A7, HTR3E,
N4BP2L1, SLC60A2, MYO1B, SAP18, SEC13, EZH2, PRMT6, NDUFA9, TRIM69, SNORD84, HJURP, ARHGEF2-AS2, LGALS3, SLC25A40, MIR4733, HSPA1A, ENSG00000283108, H3-3A, CBLL1-AS1, LRRC26, MIR27A, LOC101929698, CIDECP1, KLF10, GFUS,
APEX2, ENSG00000224441, ACACA, MAD1L1, DPH1, SLC25A25, MFAP4, COG8, SPPL3, ENSG00000200084, AL049796.1, ZNF551, SLC67A2, GABARAPL2, ENSG00000234509, MANSC1, UIMC1, MANEA-DT, SBDSP1, CAPN1, UTP14A, APBA2, GPD2, C9, SDCBP2-AS1,
PACSIN2, ENSG00000258017, BCR, SOAT1, DIABLO, AC097480.1, ENSG00000283590, KLHL25P1, ME2, DNAJB2, ERICH3, DYNC1I2, MIR223HG, PPM1G, AC008897.2, CTBP1-AS, BOP1, PRDM10, MANCR, DLST, RACGAP1, ANO10, NCAPG2, XPNPEP1, ARVCF,
PLEKHM1, VGLL2, RNVU1-15, C18orf54, CISD1, STIM1-AS1, F2, ERRFI1, HIVEP1, BMPER, TP53, DPH5-DT, EFCAB6, TFCP2, HROB, POP4, GHRHR, SRRM3, DHX40, MXD4, AC079949.2, ADNP, SLC44A4, CEP104, AC074327.1,
ZCRB1, REV3L, ENSG00000204685, ENSG00000243495, R3HCC1L, SETD6, MAP6D1, ENSG00000278991, PCNP, PIGX, SLC12A2-DT, GSKIP, PTPN14, ENSG00000260545, PHF3, EFNA5, COP1, LOC101928008, DIPK2A, ATP6V1D, LOC124904154, H2AZ2-DT, ABHD18, ZNF160, ENSG00000249956,
FASN, MIR210HG, PDAP1, NDUFS2, HMGN3-AS1, OPTN, TRMT6, MIR5707, ELK3, TRIM23, UTP15, NUCLEOLIN, TRAF3, PPP1R13L, COMT, ENSG00000233858, ENSG00000261147, PLAC8, AVPR1A, SNUPN, CDKL1, ENSG00000198106, TMEM165, ENSG00000233825, ENSG00000196951,
ENSG00000271362, ATP5MC2, SH3PXD2B, ENSG00000271430, EXT1, S100PBP, SPIRE2, TXLNGY, LRRC8C-DT, ENSG00000273961, RF02164, SYMPK, ANKRD20A5P, ENSG00000230021, NFAT5, TTC17, ZNF398, LRP10, CEP350, ZNF730, DMKN, RNF216P1, SLC49A4, MROH6, TSSK6,
RPL32, DNAJC25-GNG10, TMEM210, PRDM4, AC074044.1, GXYLT1, ZNF585B, GALNT2, ENSG00000248996, ROR2, FO704657.1, ENSG00000259130, ERLIN2, PGAP4, ENSG00000276528, NPHP3-ACAD11, ENSG00000249669, CACNA2D4, GPSM3, HIP1, ENSG00000262099, SLC2A1-DT, ENSG00000263307, NOP10, ARHGAP19,
EFL1, CHIC2, ENSG00000264668, MATN1, FAM120AOS, LAPTM4A, AL645941.1, PLCE1, GCSH, USP11, AC008269.1, AMN1, SIAE, ENSG00000261437, ZNF449, SLX9, PRRC2B, HMGB1P50, RNU6-1110P, HCFC1R1, MAGED1, TIGD1, DENND5B-AS1, ACVRL1, MCRS1,
GAPDH, CHD9NB, MRPS18B, EAF2, MARCHF9, RPS21-DT, KAZALD1-DT, ENSG00000260742, RNF185, SPATS2L, AGFG1, LOC100652758, PCLO, OBI1, TIMM23B, ENSG00000223799, SNX33, PNKD, SNORD48, ESCO1, ENSG00000276685, BIVM, NHERF2, NQO1, ZNF580,
AL139420.2, FAM187A, SNTG1, AC008250.1, FNDC11, ANKIB1, AP001893.3, DLG4, ASTE1, ACADSB, ASPSCR1, ERCC6L2, EXOG, POLG2, ITGA3, ENSG00000215154, CETP, C1orf21, KRTCAP3, PHKB, FRG1HP, GRAP2, RIN1, KIF15, SYNGAP1,
CHST2, KLLN, RPL29, UBE3A, MCC, HNRNPUL1, GRK4, EXD3, POLR3D, HNRNPAB, SNHG7, PTPN11, ZKSCAN3, LINC01291, CCDC77, RPS12P10, TMEM14C, LENG8-AS1, SMARCAD1, CALHM6, CTDP1-DT, RHOD, SNTG2, AP001062.2, UBE2V1P4,
TYW5, TTF1, SYT8, TBX10, ZBED1, IBA57, MIR1538, ENSG00000259867, AQP7, TMEM127, LOC100996437, ENSG00000224988, RNF38, ENSG00000260537, PRR14L, GLYR1, EPHA1-AS1, CYP26B1, KCTD11, STX18, NPM3, ZNF141, ZNF256, VANGL1, USP34-DT,
ARK2N, AC145285.6, GTPBP4, LMNTD2, LINC02658, ZNF473, VPS4A, ENSG00000221990, ADAMTS14, TGIF2, CRACR2B, TSPAN11, OST4, IDE, NHS, HDAC11, LBR, ENSG00000278953, UTRN, TBC1D10A, HIKESHI, ENSG00000263212, ATM, SELENOO, P2RX6,
MGMT, XPO6, ATP11A, PML, AVPI1, RCC1L, FN1, GTF2A1-AS1, SERINC5, CNIH3, RRM2, ZSCAN16-AS1, PHF21A, ENSG00000254286, UBE2L5, TBX1, LINC00589, ODF2, IFI16, TUSC2, H2BC15, TSEN15, KBTBD2, CCDC107, TMEM30A-DT,
UBE2D3, TMEM267, ACYP2, AC093904.4, SNX9, DYNLL1, MS4A7, SCAF11, SIRAL2, KRI1, ADAM19, SH3TC1, MRPL46, NFIX, GPCPD1, VCPIP1, CBLC, CLEC2D, CXCL1, FAM133B, VPS29, MTCH2, RPL17, RTTN, RPL34P9,
LINC01915, LRP11-AS1, NDUFC1, CSTBP1, FAM171A2, GORAB-AS1, EIF5A2, COPS2, MIR141, FAM13B, MAP2K1, AC092171.4, ENC1, DERA, POLR3C, ZNF782, COQ8A, RPS3, SCARNA17, E2F7, PDXK, ZNF778, MRPL49, AFG2A, FAM53B,
CILK1, DCXR, KLKP1, LARP4, CSAD, EEF2K, RIN3, CNTN5, WDR46, TOR1B, N4BP3, TNFAIP2, LINC00601, NBR1, B9D1, CXCL13, MICAL3, SAMD3, CHMP1B2P, AL513327.1, GIMAP2, RPA1, PPP1R35-AS1, RXRA, IL1R1,
CCNO, USP4, SLC39A1, TNFSF12-TNFSF13, CD58, GLP2R, IVD, E2F5, RPAP2, SFI1, VMO1, LACTB, SMIM29-AS1, PLAUR, NAIF1, CCL2, ZNF675, LINC00513, ENSG00000267265, PRKD3, NTAQ1, STK24, PIAS4, LYRM4, ENSG00000271040,
SMIM12, MARF1, HSF1, MCM3AP, RASGRP2, CYP4B1, EEF1E1, ZNF367, VLDLR, SQLE-DT, ATF4, ST7-AS1, AC020551.1, AC096992.2, B3GALT6, ERCC3, TBC1D13, CHCHD5, ENSG00000186448, MYO1D, PPP1R12A, REPS1, LL0XNC01-250H12.3, MTMR12, ITK,
KDM7A-DT, AC004691.1, ZBTB18, MYO1B-AS1, COG2, NECAP2, CCDC28A-AS1, GSR, RPS27P22, CYP4F11, VWDE, COL5A1, XRN1, PRKCD, AC017104.1, SCD, FDXACB1, PRELID1, RPL38, PSMA3-AS1, MYD88, ENSG00000180071, PRR3, TYSND1, MIGA2,
DLG1-AS1, PHRF1, CANT1, AKIP1, NMD3, TMEM87B, ENSG00000251396, PNPLA2, ZNF106, DGUOK, CIB1, ANKRD34A, P2RX5-TAX1BP3, AC010980.1, NIPAL1, DACH1, ENSG00000272162, PLAU, ENSG00000260806, CAPN12, CUL9, RPS20P25, RHBDF1, AGPS-DT, ENSG00000196295,
BRPF1, ADGRF5, MTFR2, SP3, TUBA1C, UBXN2B, CCM2, LOC100422399, C11orf98, POLB, ENSG00000064489, GULP1, KDM5C, MAGEC1, ELOC, APEH, KLC1, NDUFS5, SLC16A5, RBM6, PDE8A, RSPH3, NR2C2, SOCS2-AS1, RN7SK,
AC004825.2, OSBPL11, RNA5SP491, DLG2, GDPGP1, ZNF791, PDS5B, H3-3B, SETX, RPL36A-HNRNPH2, ABCF1, ENSG00000255234, AC128687.2, P2RX5, HERPUD1, NTNG1, RGS3, BYSL, MME, PSMG3, NDUFAF1, FRAT2, ENSG00000263063, NOG, AC068295.1,
FUZ, RAB27A, SUSD4, RHOT2, C1GALT1C1, FBXO45, URB1, SCAANT1, ENSG00000261832, CPSF4, SCAF8, ENSG00000254275, AC026691.1, WRAP73, TMEM63A, NPAS2, ENSG00000236153, FARP1, LCK, MAP2K3, CKS1B, THAP3, NUCB2, URB2, PSMG1,
ZNF267, GFM1, ENSG00000237298, DYNLL2-DT, AQP5-AS1, ACAP3, SNAP29, FRS3, YTHDF1, PPP5D1P, GEMIN7, ADCY1, ARHGEF37, AC079305.3, MNX1, KIF13A, PDZD7, USP43, BRWD1, MIR2113HG, ETV4, ASIC1, PAAF1, PPHLN1, TBC1D9,
GPATCH8, ENSG00000280959, SLC35B3, ENSG00000236056, MTAP, DNAJB9, CMTM4, NEAT1, COPS7A, LOC105375924, CINP, ACAD11, NFKBIB, PHF7, SHPK, RPSAP74, PRRC2A, VSTM5, RPS25, AC112220.2, LINC03100, LNX2, ZNF575, MST1R, H2AJ,
TMEM209, ALG12, PTPN21, SQSTM1, C16orf95, INTS1, ENSG00000279212, ZFAT, CIPC, DNAI4, ENSG00000271853, CISD2, CREG2, MIR3681HG, EVI2A, THAP4, ENSG00000254119, CCDC25, CLDN7, AC007834.1, GOLT1B, MAP4K4, NACC2, SRGAP3, UBLCP1,
LDLRAP1, AK6, RPL7, SPATA17, SNX4, JPT1, ENSG00000279227, KCTD16, L3HYPDH, ITPRID2, DNAJA3, IKBKB-DT, AC011450.1, TBC1D30, TFPT, DPY19L3, LOC107985535, CFAP298-TCP10L, PUM3, FMN1, POP5, MED12L, ESRP2, COMMD8, PHTF2,
THUMPD3, HNRNPD, ACAD10, MINDY3, CWC25, CTDNEP1, CERS5, HNRNPA2B1, YRDC, MIR100HG, ENSG00000271380, TTC1, HOXA3, ADAM15, ENSG00000272647, AC126696.1, SLC7A6OS, NIFK, ENSG00000267334, MAST4, ATXN7, AC135371.1, ARMH3, KIZ, CTNNB1,
COX6CP5, NKAIN3, XKR5, ACTN4, NMUR1, AC007513.1, MYO5A, SPTLC1, PFKFB3, CAPN15, UTP3, ENSG00000258285, SLC25A53, TBXA2R, AGA, SNRPE, NME1, HIPK3, SUSD1, CPT1C, LOXL1-AS1, ZNF687, CPVL, FAAP100, NCBP1,
LIN54, CRCP, ENSG00000229918, RABGAP1L, ALS2, CHTOP, ELK4, PHOSPHO2, EMC1, RNA5SP531, NVL, PSMC5, PLIN3, CPNE2, LMTK3, RNA5SP96, CD82, KIF2C, LMNB2, TAFA2, LRRC8D, CYP2U1-AS1, SPG11, QTRT2, HRAS,
AL162400.1, ATP8B2, SLC39A11, ING3, ETHE1, AC018521.7, PPP1R26, ISG20, CAT, TRAPPC6B, MKS1, PAFAH2, AC018653.1, AJUBA, THAP12, ENSG00000283563, ALG1, PXYLP1, USP3, TMEM11, RARA, SEMA3A, RCC1, SEH1L, UMAD1,
AP002770.1, ENSG00000278487, LINC01730, EMC7, CIT, SERPINI1, FNIP2, CEP41, HCG25, GPX5, SLC35C1, S100A2, NIFK-AS1, ANAPC4, C8orf48, NOCT, ADHFE1, TNNT1, TBXAS1, LOC124900217, ABCD4, AC009309.1, MORC3, HPF1, AZIN1,
POM121, ZFAND6, RAPH1, DCTN6-DT, MIR3135A, NUB1, ENSG00000268790, ANKRD13B, JUND, HNRNPDL, LRP5L, GRTP1, GPRC5C, PLD2, ENSG00000100101, MAP3K20, UNC5A, LINC00881, CCDC28B, MYBBP1A, ENSG00000237525, ENSG00000276233, BRMS1, MRPL16, EIF3K,
CYP46A1, MOB3C, NOTUM, DRC4, ENSG00000227241, CISTR, MLST8, PCMT1, ARMH4, ZNF668, RIC8A, IARS2, ENSG00000255236, ZNF345, SPOP, ZNF799, TENT5C-DT, IKZF2, PPIH, CDH22, ACSF3, PHF14, MOCS2-DT, ENSG00000255065, LOC124900430,
CRIM1, AL512604.3, RP2, RPL10A, FXN, RILP, RAB11A, TMEM222, CDK12, FDPS, AC022201.2, GOSR1, RBBP4, NCOR1, UBALD1, TAOK3, COX10-DT, TRPV2, SLC22A11, ZNF75A, NBDY, LETMD1, ENSG00000257599, ENSG00000275674, DNAJC25,
BEGAIN, UBE4B, ZNF536, SPIRE1, LOC645967, AC073314.1, OAF, PEX6, TUFM, MAML3, LOC105372041, SLC35A3, SERPINE1, CLDN6, LINC02733, ENSG00000257125, RAB24, GAS1, CFH, ENSG00000233396, AP001178.1, EML1, SCN1B, ENSG00000203706, RNF152,
VAT1, NECTIN1, RNU4-2, APLP2, RGMB, ANKRD44, GMFB, ITGBL1, AGBL5-AS1, TTC9C, RAP2C-AS1, GOLGA1, METTL2A, ENSG00000244879, SYCP2, UBR1, ENSG00000260101, TARS3, AC092295.1, MAPK12, SFXN4, HAVCR2, ZNF219, NAT14, AC112907.3,
TOB2, ZBTB34, LOC284788, RPP21, ENSG00000277072, TTLL5, PIGL, ALG8, MIR3199-2, SLC35B1, VPS26C, CEP95, PRRT2, GSTM4, TRAPPC4, SCTR-AS1, SUV39H2, AC010547.2, ACTR8, LOC101929566, AC087190.2, ENSG00000231770, KANTR, AP001442.1, COX16,
TMEM14A, AC068234.3, RHOBTB2-AS1, ENSG00000240216, PCDH18, ZNF830, MICB, CCDC38, RUVBL1, ENSG00000259054, RANBP17, ADGRE3, ENSG00000231170, ENSG00000257545, DNAAF19, WDR81, SEC14L1, TRIP12, STUB1, SSR1, AC010201.1, Y_RNA, PRAG1, TRIM56, RBM33,
RNU5A-1, JRKL, CYP4Z2P, CEBPD, METTL6, G6PD, RPS26, SV2A, SEMA6D, MAP2K5-DT, RPL23AP79, FAM81A, RAB27B, TRIM16, AKNA, TAPT1, MFN1, STAT2, HSPA1B, RASEF, AP3S2, FAM110C, PARP12, CYRIB, SLC12A9,
EME1, RTL8A, EMP2, GDI2, RNF168, CLIP2, VIRMA-DT, TRIM9, SIRT2, SNX15, GS1-24F4.2, CHST8, ABHD14A, GJB1, WASHC2C, ARL6IP4, ENSG00000274760, ENSG00000282278, TARS1, CDC27, RPS9, LINC01426, PFKL, ZNF439, CASZ1,
RAET1K, TM4SF1-AS1, ENSG00000270316, ENSG00000225264, GYS1, SEPTIN7, SREK1, JMJD4, ZNF419, ENSG00000224505, REDIC1, PAK1, ENSG00000258674, MAGEB1, CAMSAP1, RTKN, WIPF1, AK5, PLAT, ENSG00000248288, UBN2, PYROXD1, RPF1, C17orf58, RAG1,
MFAP3, NCLN, VEZF1, RETSAT, ANKRD22, MIR3180-5, SLC9A1, PLXNA2, PLCG1-AS1, TADA2B, LOC101927822, HIPK1, SMS, PPP2R3A, TESC, KIAA1191, AC132872.1, ENSG00000273015, GAREM2, NRG1, HAT1, MRPS33, RPS16, PRKAG1, ISCA1,
TPT1, RPS4XP16, TRNT1, AP5M1, ENSG00000235997, ENSG00000248925, ENSG00000268858, ENSG00000213904, CTNS, AF129408.1, POGLUT1, WDR73, TES, TAF1A-AS1, LINC00612, WDFY3-AS2, LINC02831, TNPO3, SSR3, NUP85, SLC38A12, CCDC142, SLK, ABCA3, COX19,
RXFP4, ENSG00000235945, SMIM19, GOLGA4, FMNL3, EXTL3, COL16A1, TGFBR3L, GCN1, ENSG00000279140, FAM111A-DT, ENSG00000223734, FUT3, SNORA48, DDX31, ARPC5L, FHIP1B, PCMTD2, ENSG00000280040, PPL, TFAP2A, URGCP-MRPS24, ATG101, SNAI1, ATXN2,
DRAM2, PLEC, ENSG00000246250, UTP18, CREM, DHX33, PGM1, BCL2L12, PLEKHA3, ABT1, DMRT2, IRF2BPL, MYCNOS, ENSG00000244239, FBN2, MIR1246, EXOC5, NR2F2, UBXN6, NUP58, MPHOSPH10, INTS8, ZNF875, RAB18, EPG5,
AC007991.2, ZFP41, BRCC3, ARHGEF10, OXLD1, NPIPB2, ENSG00000254732, AL138966.2, AL121820.2, RNASEH2C, CARHSP1-DT, CCNE2, STX8, LSMEM1, AC097358.2, ENSG00000229539, OTUB1, ENSG00000272894, CT75, LOC105370532, CPTP, PPFIA3, AVL9, ANTXR2, ZNF783,
CEP97, TRIOBP, SPRED2, VAMP2, SSTR5-AS1, HSP90AA1, PDP2, PALMD, LMBR1L, HOXB6, F8, TMEM9B, ILF3-DT, TMEM102, NPL, CACNG8, CCDC137, TRUB2, RNFT1, IFFO2, KIFC3, LOC101928893, FAM3C, AC024451.4, RAB5IF,
DEGS2, EMB, TYRO3, FUT5, CLEC11A, CSF2, CPNE8, P4HA1, MARCHF6, FRYL, PIP4K2B, NHSL3, APMAP, ARL2BP, PLK4, DHX36, MELK, ZNF207, ENSG00000279988, DNM2, PXMP2, AC027307.3, APP, ENSG00000274121, CATIP-AS1,
RPP25L, VAT1L, ZNF274, ENSG00000268061, LOC107984851, ZNF878, AC008494.3, ZSCAN23, ZNF460, AXDND1, CYP11A1, FERMT3, MRPS30, TNFSF13, HGD, CCDC92, PIK3C3, AP003119.1, NBAS, MPLKIP, TNKS2-DT, ADGRL1, CDHR3, HEIH, ENSG00000278999,
BTG3, B3GNT2, LINC01444, GTF2H1, ZGRF1, SLC27A3, FGFR4, BCAS4, LINC01635, RBM26, LOXL3, ZNF92, PEX16, RNA5SP44, ZC3H13, RAB4A, ENSG00000279066, ZNF236-DT, TLR6, LEPR, TPM2, EDEM3, LINC01629, LHX9, TPGS1,
IL6ST, FBXO3, SSB, RNF224, CCDC136, ARHGAP25, SYAP1, MIR4515, ARIH2, ENSG00000111850, ZBTB1, MTERF4, TTC12, HNMT, MYL12B, LOC124909376, RTN4, PEF1, MMP2, ZNF101, IL12A-AS1, NAA50P2, CBX3P2, CCL28, MAPK6,
MREG, GORAB, PLEKHG4, SEC23B, IMP4, ENSG00000163156, BRIP1, IDI1, VPS37D, FBXL19-AS1, VPS4B, MIR4453HG, BPNT2, ARMCX5, AC092059.1, CENPA, AC037450.1, TNFRSF10A, CD72, EIF2A, STYK1, GNAZ, NR2F2-AS1, ENSG00000279757, ENTPD2,
E2F6, UNC50, CCDC92B, PGK1, RFC2, ZNF148, PTPRJ, PTDSS1, SPHK1, TARS2, IFT27, METTL21A, FLT4, SMARCA2, ENSG00000263293, SPATA13, MED10, PTK2B, AC027682.6, DYRK3, UBE2D2, TMEM33, SLC35G1, MITF, DUSP18,
YIF1A, FANCE, INAFM2, MRPL12, LRRC47, UBL5, PNPLA8, CMTR2, ABHD16A, OGT, FSIP1, SUCLG2, METTL2B, ENSG00000279539, RPSAP62, HEXIM2-AS2, FLJ13224, PDLIM4, NLRP14, VMAC, ZKSCAN4, AC073263.2, LCDR, BBS4, SLC25A5,
AL357314.1, EYS, ENSG00000237268, ENSG00000257953, SPTLC2, TLE6, LMX1B-DT, LOC124900637, PDGFRB, BACE1, WDR87, MTSS1, ANO8, AL158211.3, MIR585, AC242426.2, AL359397.1, RRP9, TCTN1, SPG21, AC139493.2, FADS2, FAS, PIGU, NCK2,
AIP, HOXB2, AP003969.1, SGCZ, RPS3P2, ACO2, PTH2R, ATOH8, ENSG00000279430, AHI1, WWC2, METTL26, ACTR2, FRA10AC1, KRTAP1-5, SLC15A4, GLTP, MIA2-AS1, ZNF84, CRIP2, LINC02614, MT2A, CALR3, ZFP28-DT, BAZ2B,
CTDP1, CYB5D2, CUTA, LINC01280, ZSCAN30, EEIG2, GNPTAB, ACOT13, HMGCL, ABHD14B, AL442128.2, C11orf58, GINS1, TMC4, NLE1, RN7SL50P, ZNF554, PUSL1, SCRIB, EP300, PERM1, MRPS31, ENSG00000255992, CATSPERD, CHD7,
TRAPPC2B, SLC5A1, AGK-DT, ZNF584, FAM120A, ZBTB10, PLEK2, AL138831.2, TUBA1B, GMIP, POLR3E, ATP5F1A, ZNF761, MADD, AC124067.2, MARK2, ABCA17P, BTRC, HECTD2, DPY19L2P3, ZBTB38, ENSG00000254699, ZBED5-AS1, IFT88, OSBPL10,
C6orf89, CLHC1, POGZ, AP001267.2, H1-2, INTS13, LAMB3, CALM2, KLHL35, NSUN6, APOO, FGF1, PDGFA-DT, PARP11, ARSB, AC016687.2, ENSG00000260148, ORAI1, KLHL28, HSPA1L, WAC, CDK19, LINC01686, ZNF785, RAI14,
ENSG00000218180, ENSG00000259238, ZNF677, SRRM5, PRR29, AC007881.3, ENSG00000279689, RNF215, ENSG00000240875, ABHD2, RPLP1, ELOVL7, FRG1-DT, IL6R, ENSG00000248511, SYT7, ENSG00000231856, NELFB, DDB1, CHURC1, CRYBA2, NFIC, YIPF5, VRK3, SSRP1,
LOC101927609, ENSG00000255257, PCED1B, RAB6D, RERE, ALDH5A1, ENSG00000254635, ZBTB25, ZNF205, SHARPIN, RAB3IP-DT, THSD1, TSEN54, ENSG00000278050, MAN2A2, SAMD14, DPH2, AVPR1B, MTOR, UNC13D, ZCWPW1, AL135905.1, HSPD1, CDC123, ZNF678,
ASB16-AS1, UNC93B1, DCAF17, SCO1, LINC01194, EXOC2, LYSMD1, MZT1, ZNF592, FAF2, ENSG00000232104, ENSG00000265257, LGALS8, FH, CSNK1D, IRF5, TNFSF12, TMEM138, STX18-AS1, TYRP1, KBTBD11, PLEKHA6, MBD4, ENSG00000225981, PRKCB,
ZBTB43, ZNF792, BCL3, PLS1, PIH1D2, ENSG00000258376, UBL4A, PHF8, ENSG00000237590, SOX5-AS1, ENSG00000260007, AC125494.1, IFT52, EIF2S2, NCAPD3, ARV1, RNVU1-6, TRAM2-AS1, LAS1L, UBR2, ENAH, ASAP1, GAR1, CNTNAP2, PENK-AS1,
GEMIN6, PDCL3, CCDC160, SNAP25-AS1, SLC25A43, MOGAT2, ZNF623, ENSG00000249996, PFDN2, ENSG00000280028, HEMK1, SLC39A13-AS1, NREP-AS1, SNORA60, ARHGAP6, COPS4, IWS1, PEX1, PKD1, AC025283.2, AC011815.1, CHKB, SRP68, SPCS1, LOC124900275,
AP003555.1, VMA22, SNORA13, SLC39A9, HEXA-AS1, PTP4A1, BMX, TTK, TTC23L-AS1, ROBO4, AL157888.1, KRT8, PAXIP1, ARHGEF1, ENSG00000272721, SUMO1, WFDC2, ENSG00000237945, ENSG00000158747, DNAJC17, P4HB, LACTB2-AS1, MED20, PLCL2, CUL4A,
MRPL11, TBX18, RPL7P30, CPD, SNRNP70, KLRG1, MOB3A, APOBEC3B, FTH1, KIN, AC087623.2, RAB1A, RO60, ZDHHC4, RRN3P1, MIR132, PPA2, VPS52, FRG1BP, RTRAF, ATP13A3, EPHA1, ENSG00000228624, PES1, SLC35E3,
AC051649.1, ZNF609, ICMT, USP48, EPC2, BAHCC1, PAN3, CBR1, NWD1, NCAM2, ACTMAP, CDC42EP4, ENSG00000260910, TM2D1, ENSG00000228144, ENSG00000283138, GTF2E2, AC108134.2, CTDSPL2, AC090206.1, NIT1, TOR3A, PITPNA, EED, ENSG00000280904
